microRNA set: AP000721.4
Species: Homo sapiens
Database: miEAA, NPInter precursor

microRNAs (2):
- hsa-mir-107
- hsa-mir-6838
